microRNA set: ACUGCUC
Species: Gallus gallus
Database: miEAA, miRBase Seed family mature

microRNAs (1):
- gga-miR-1567
